Organism: Homo sapiens
Source: Human Phenotype Ontology gene annotations

Genes with this phenotype in their diseases (2):
- F10 (coagulation factor X): Congenital factor X deficiency (ORPHA:328, very rare)
- SERPINE1 (serpin family E member 1): Congenital plasminogen activator inhibitor type 1 deficiency (ORPHA:465, very rare)

Phenotype: Hemoperitoneum
Accumulation of blood in the peritoneal cavity owing to internal hemorrhage.
Identifier: HP:0011854
Parent terms: is a Abnormal peritoneum morphology
